Organism: Homo sapiens
Source: Enrichr library Rummagene transcription factors
Set type: gene sets mined from supplementary tables of open-access papers
Resource: https://rummagene.com/

Genes (31):
PTGFR ILF3 IL15RA HNRNPD NHERF4 NDUFB4 MMP7 FBLN1 NUP58 GNAI3 TSPAN13 PCM1 SELP MMP14 CXCR6 HSPH1 DKC1 PSMC6 POLA1 IL2RG PGM2 PLOD1 TXNIP FRK CTNS
MACROH2A2 NF2 DHRS7 PICK1 CTSD JAK2

Gene list: PMC8724844-bt-30-1-98-supple2.xlsx-Hallmark pathways-FOS FOS
Study: PMC8724844
